Gene list: HEL
Species: Homo sapiens
Database: Harmonizome dataset DepMap CRISPR Gene Dependency
Link: https://depmap.org/portal/cell_line/ACH-000004
Set type: cell line
Association: gene-cell line associations by sensitivity of cell line to gene knockdown
Measurement: relative cell proliferation

Genes (1193):
PLPP6, INSL6, LURAP1L, ADAMTSL1, CDC37L1, LCA5, ZDHHC21, TYRP1, SPATA6L, NCS1, CER1, TUSC1, MPL, SAXO1, RLN1, RIGI, KDM4C, TCP10L, ADGRL1, SPMIP2, NECAB3, RLN2, RANBP6, TPD52L3, GFI1B,
GNAZ, ADGRD1, SLA, JAK2, DNAJC14, ANXA3, KIF3B, KCNJ6, EDRF1, KANK2, SH2D3C, ZNF772, MAGT1, HEY2, GSE1, LTBP1, CLK3, CCN1, SEPTIN12, SYN3, GGT7, SLC19A1, SDCBP, ADGRL3, LMO2,
CARF, RBPMS2, HSPA4, SLC36A1, NFE2, GPR171, SMTN, PTGR3, GATA1, KLK5, FARP2, TTC13, DEPDC5, C21orf140, ZSCAN5A, MEFV, PKHD1L1, CNTLN, PPARD, UBXN4, NEUROG2, OR9I1, CYB5R5, FREM1, ANKRD30B,
ALOX5AP, ST7, PRRT2, SUSD1, PUM3, ZSWIM1, DCAF17, TMEM39B, OCA2, SELENOT, DBP, KBTBD6, GNG10, MLANA, CACNB2, NIBAN3, RUFY3, DALRD3, DMBT1, TEKT1, SESN2, TLDC2, G6PC2, DUSP18, DPPA4,
NAXD, STK39, SPN, UBASH3A, BORCS6, GRIK2, CREG1, PDE5A, ZNF384, CRISPLD1, PKP4, CRYGB, OR8B3, MMP21, PEX26, TAOK2, ADRA2A, TNFAIP8, SHPK, CAMKMT, CRYBA2, MYO1E, HSD17B1, KIAA1191, EID1,
PML, RGS4, TNFSF9, BTNL8, ADAMTS10, THAP6, OR6K2, UBE2E3, NPRL2, VWC2L, AP2A1, PLXNB1, NDUFV3, ZNF121, TSPAN1, CDC14A, DUSP15, ASB17, HRH1, MSN, GLYR1, FASTK, SLC23A3, NFIB, UBA7,
ABLIM3, BIN1, ATG4D, TMX3, TSPYL6, ZNF92, MPPED2, HLA-DPA1, HMGCL, CD300C, GDNF, IGFBP5, OLIG1, SNAP47, LUZP2, ICAM5, SYT16, FAM151A, ITPRID2, MAGEE2, CLSTN1, UHRF2, EPB42, ABCG1, ARID3B,
FOXS1, USP14, KLHDC8B, GPT, SLC13A1, ABHD1, RAB39B, RGS18, CUL4A, SDR16C5, CD1D, GNMT, IL17RC, KCNJ4, CDC50B, BCL2L13, CARD6, DND1, TEX2, BPIFB4, TMOD3, PRKCB, TTR, DEFB115, MFSD1,
OR52M1, ZDHHC20, CEBPG, RUNX1, MPDZ, CAV3, DENND2D, TTLL1, PFN3, CAMSAP3, DYNAP, RASL11B, ZNF200, NMS, PTGER3, CA13, DDX25, VAPA, OR10K1, PCSK1, ITGA4, RNF112, CLCA2, SLC44A2, PPP4R3B,
CLDN15, SDF2L1, EVI5L, CRTC3, TRPM2, TPRN, PLEKHM3, SHMT1, PLAGL2, HLA-F, PRKCSH, TMIGD3, HPSE2, FZD9, SLC38A6, OLFML2A, HMG20A, PDCD1LG2, ATAD1, RNF19A, PEX13, LTN1, OPALIN, COQ9, DPYSL2,
PFN2, FTL, PDIA6, PTCHD1, CD274, RAVER2, ADCY6, TMEM185B, CHRNA1, QTRT1, PTX4, EIF4EBP1, PHLDA3, FCHO1, KBTBD4, FBLN7, MAGEA11, FOXL2, NAA11, GMPR2, CATSPER4, TIMP3, ABCC1, RABEPK, SCAND1,
GRTP1, ATPSCKMT, FIBP, TMEM62, RABGAP1L, MKRN2, TMPRSS3, OR6B1, TOPORS, TUBA4A, LRRC40, ZSCAN29, SACK1C, IGDCC3, SFT2D2, SLC2A14, MTHFD1L, RAVER1, CDK16, NIPSNAP3B, ZNF628, FAN1, CDH15, TIE1, IL22,
CIMIP6, PDE4C, INVS, FGFBP3, P2RY12, FBXL17, GSTM1, KDM5A, FADS2, ARVCF, BANK1, TNNC1, GCNT3, HOXB7, ZFP69B, CDK5RAP1, AIF1, NRL, FOXC1, ACY3, BAZ2A, ARMH2, CARMIL1, OPRM1, TIAM1,
CD226, B4GALT1, ZNF280B, SELP, ADAM12, MNT, DNAJC1, KIR3DL2, TMEM151B, CUEDC1, OR10J1, SLAMF6, ARGFX, BPNT1, HOXA13, CCDC184, RNF11, RB1, BLOC1S3, KLRB1, HCN1, DYRK1A, CCDC73, ZNF415, P3H4,
TM9SF4, LAT2, KLHL34, ACYP2, NEU2, WFDC10A, C12orf56, TULP2, STAT5A, ZMYM6, STAT2, TTLL7, CLCN5, AGTR2, LRRC8E, OTX1, C3orf80, PIK3C2G, MTHFD2, OR3A1, SCAF8, SAP30, PITX3, TJP3, SLAMF8,
TRAF4, FAM162A, ELOVL3, USP50, NXF3, UGGT2, PSRC1, GIGYF2, FLI1, PEX19, MBD3, DMAC2L, OR52D1, SYNGAP1, ZNF524, SLFN12L, NEK8, GGA1, TMEM169, CCDC54, C1QTNF12, ACSM2B, TMIGD2, HIPK1, ATXN2L,
DAB2IP, SLITRK5, SUFU, IPMK, RP1, SP5, TYW2, ESYT3, CPNE5, TCF7L1, ATG14, SPRR3, EIF5A2, SHFL, CD53, WFDC12, SEMA7A, S1PR1, C4BPB, RDH13, NEGR1, PRKCG, ODF2L, RNF152, PDE3A,
ULBP2, PTPRT, C16orf46, MYO3B, P2RX7, MROH7, HMGCLL1, SCN9A, PRDM13, MACC1, POFUT3, PRDM14, CDK5, ABCC8, PDXP, GPANK1, ST8SIA1, PP2D1, CIMAP2, YPEL3, FBXO32, OR2F2, RIPPLY3, CD74, SLCO2A1,
PSME2, PNMA1, IL20, ZFAND3, ASNSD1, EMSY, COL7A1, OR2D3, NTNG2, SELENOW, RNF214, AKR1D1, CCDC80, VSTM2L, INSYN1, PRKCD, AAR2, PEX6, SAXO5, SLC5A5, PAAF1, CMTR2, DRAXIN, CAST, CETN1,
CLSTN3, GLIPR1, XKRX, AGPAT4, SMIM12, DPM1, PIP5K1B, DRC11, BCAS3, LY6G6C, CTSW, XTBD1, HTRA3, KLK15, HLA-G, TYROBP, ZBTB3, CABCOCO1, HOXB5, ALOXE3, ARID4B, GIMAP2, RBM15B, ZFPM1, IDH1,
C2CD2L, PODXL, WDR35, PLIN4, SEPTIN5, ARL5C, DIP2C, PAX1, TRIM45, CCDC167, ANKRD33B, AKR1C2, OLFM2, CSF1, UBE3C, TMPO, CDRT15, ZNF81, PYDC1, APOA1, LY6D, DKK4, ZNF440, MKS1, PEX5,
BIRC2, WNT5A, DOCK11, ENOX1, CYP11A1, ZSWIM5, CCDC138, LETM2, BMF, DHX40, SLC71A1, HRC, HOPX, TEX47, AGO2, SLC16A13, MEMO1, ZNF286A, APOL5, NIBAN1, PANK2, CCDC125, MTF1, C3orf62, RBM6,
CDKN2D, CCDC34, ADAMTS4, KRABD2, MACROH2A1, THBS1, PAPLN, TMPRSS11E, ZNF395, GOLGA4, TMEM252, ATG9A, SLC66A3, DPYS, SFXN3, SERINC4, VEGFA, PLIN2, SIPA1L3, NOD2, TYRO3, ZNF532, ERO1B, CHAC1, MAP3K10,
HCRT, DMKN, CRTAP, HNRNPDL, GPRC5C, ADGRE1, CTF1, TCTN1, GAN, MYL3, ALKBH7, DOK4, VSIG2, DPF1, H3C6, COX7B2, POLQ, TRAPPC10, CYBB, RNF31, MYOZ1, BFSP2, HERC2, ARHGEF15, C14orf93,
SLC35G1, GABRR2, TMEM239, VASN, KATNIP, TPRG1, SLC37A1, AXIN1, TXNDC11, RTL8B, ANKDD1A, CDK2AP1, TOR1A, FAM219B, DSCAM, LIMK1, GLDC, CATIP, SORBS1, TMEM212, FBN3, STK16, SLC25A17, BPIFA3, GPR85,
C12orf71, PEX1, FBXW7, RIPPLY2, AMBRA1, ZDHHC15, NEBL, ISOC2, MACIR, UBE2K, RNASE3, BRICD5, ZNF235, PRICKLE1, TMBIM1, TNFRSF17, VMO1, DIP2B, ZNF358, LDLRAD3, MPHOSPH6, SLC5A2, VLDLR, HECTD2, CCDC33,
INSL4, HDAC10, WFDC1, SSC5D, PSME4, CDX4, CR2, SRSF4, BNIPL, FUNDC2, WDR86, FOLR1, GFRAL, CNTNAP5, FIMP1, PCSK1N, MARF1, ASTE1, EHD2, ARID4A, SOS1, FAM13B, EMILIN2, GPR132, TNNC2,
SEPTIN8, SLC27A5, STX11, GBP4, DPM3, DSCAML1, TDRD7, NCALD, CHST11, EIF2AK2, MAZ, CCDC32, ARMH1, EPG5, BLZF1, AHCYL2, LRRN4CL, RIPK4, KLHL22, CTBS, PLAC9, ACTA2, TNNI3, PANX1, ZNF778,
SIGLEC5, PYGL, MAPK3, PSMF1, TGM5, LRRFIP1, LYZL6, NEU1, LY75, FGD4, RIF1, UBE2D1, B3GNT2, SFTPA2, COTL1, ATP6V1C2, FCRL4, OR13A1, DDRGK1, OR56B1, DNAJB11, BCAP31, MRAP, ACKR1, TYW3,
COQ10A, C9orf43, RSAD2, FOXO3B, RNF19B, ABCF3, OPTN, CPNE1, SUN1, PEX14, HERPUD1, MARCHF10, ZNF785, RAB5IF, WASHC2C, RANGRF, WASF1, PROP1, CLEC4E, GRID1, PEX12, ACSF3, DERL2, ABHD11, DNMT3B,
TMEM176A, MYB, REST, SETD5, SPAG4, TSSK4, PEX2, OR2AG2, IMPG1, RUNDC3B, ANKRD50, TSC2, RXRB, NMB, SH3BP2, ACSL4, TRIM63, PLEKHA4, STAB1, SLC25A41, GGT5, ZBTB6, CEP70, ZSCAN32, MARCHF11,
PCDHA8, KCNA7, FGF8, KCNJ13, MYOF, PRG2, TMEM17, PRODH2, SPIN4, SPINT2, RHOF, CFAP251, GRM2, SLC10A6, DPM2, WNT10B, ZC3H14, LDB1, PLEKHF1, RAB34, FAM110D, EIF4E2, ROCK1, BAG3, PMS2,
OR7D2, NEK11, DNAJB1, AIFM3, LYAR, WFDC5, IZUMO1, KCNE1, BTN3A1, CBFB, MANF, PDCD2L, SCGB3A1, SYT17, USP3, PCDHGC3, ABCB11, THAP3, GSTA1, ZEB2, CFAP77, SP9, CRELD1, PTAFR, FNDC7,
ZNF341, DCBLD1, RAD51AP2, SCAPER, OR4N5, SLCO1B3, ZNF607, SLC35G2, ERMARD, ITLN2, SLC25A19, TBX3, OR9Q2, SIGLEC7, REEP5, DMPK, SOST, SH2D3A, APOBEC3D, CHD2, KLF1, BRIP1, UBE2A, PACSIN3, ARG2,
GARIN1B, YY2, NIF3L1, ZNF80, PLEKHO1, RNF113B, LVRN, PNRC2, MUC16, RNF169, LRRC25, GSG1, ABHD8, CST7, HEXD, RCOR1, SOCS4, FOXB2, ZNF652, ATP5MC1, OR9G4, CLEC4M, HGH1, CEP85L, ADORA2A,
XPC, SCO2, AHSG, ZNF629, GTSE1, TNIK, ZFP36L2, GHDC, CCDC77, MUC4, OTUD5, MED13L, PMM2, STYXL1, COL14A1, AFF4, GNPTG, RO60, CPLANE2, TRPC1, SLC9D1, XPO7, FOXN4, LEPR, RELL2,
STEEP1, GPR4, KRT78, SLITRK6, SMUG1, RRBP1, OR10AG1, PPT2, TSPAN5, MS4A6A, APC, TRIM61, PRODH, PDZD4, LCA5L, EPS15, ROBO2, CD70, ZNF835, ATP1B3, CEP126, ZDHHC18, OR51B5, APPL2, PARP12,
SLC7A1, SMG8, ICAM1, NKD2, NDEL1, MYLK, SCAMP5, CYP2B6, VOPP1, H1-1, LIAT1, SLC22A5, UCHL3, AMN, MYO5C, ICOSLG, TNR, NRIP1, DNAJC25, DNAJC24, KCTD7, NXT2, FLVCR1, PIAS1, VDR,
MGP, CYP2A6, G3BP2, ASIC4, DAXX, PAM, TWF2, LRRC45, OAZ1, UBE2Z, CORO6, ADGRG5, CMIP, NPFF, S100A6, XAF1, TRIP12, VMA21, CARD9, SNX27, DLX6, MS4A3, TRPC6, ORMDL1, SKIC3,
ERMP1, PRELID3A, OTUB1, PJA2, MEA1, FLRT1, KCTD21, IRAK1BP1, C1orf210, FHL1, THAP9, CYP8B1, SMIM15, TUBA3E, CNNM2, PSIP1, PLD3, FBXL20, FANK1, CBLIF, KRABD5, RAC3, LDHAL6A, SLC37A2, CNOT6L,
TMEM160, DOLK, PRKG2, KASH5, MSANTD4, STXBP5, MYO9B, SNX14, MBIP, PDGFD, CPXM2, CDKN1B, C17orf58, SEMA4G, ACTL8, ZNF227, EFEMP1, DRC7, PLXND1, STX1A, ARHGAP8, FES, LRRC17, CCDC47, TXNRD2,
PITPNM2, NYAP2, MLX, NCLN, ABCD4, POGLUT2, SFRP5, SLC35A2, UBD, OR1D5, NT5DC2, CXCL16, C1orf198, SMAD3, SLX4IP, SLC6A6, SOSTDC1, ST7L, NT5C1B, CLCN2, CDKN2C, SUMF1, EHBP1, GLOD4, ZNF195,
NRCAM, SHISA5, GALR3, CDS2, AMIGO1, COL25A1, IL19, FCGR2B, WDR45, MYH7, ZFPL1, ISG20, GRK7, WFDC9, DSC1, MAP3K7CL, RCOR3, ACADSB, BTBD9, TANC1, JPT1, LYSET, TMEM184C, SYTL3, CD52,
ENC1, ELOA, PRSS12, MYADM, CYB5B, OR2T6, IGSF10, HNRNPUL1, TALDO1, LY96, DLD, MAP3K3, MARCHF3, BCL2L14, SERTAD3, FSCN1, UBASH3B, NR4A2, C1QTNF4, TTC22, LRRC37A3, ACTL10, ADCY2, SLX9, GDAP2,
SNN, SLC18A1, ATP8A1, KIAA2013, VCPIP1, CYP4Z1, PPM1F, GFY, TMX2, MACF1, MCCC1, DPRX, PIK3R4, EXPH5, IQCF5, G6PC3, EIF2AK1, EHD1, MRPS30, ADAM28, GALE, MIMS2, DHX57, AP3B1, ACOX1,
KPNA7, TMIGD1, UBAC2, NCF1, CST1, TLE2, EIF3K, DAO, PPP3R1, CHIT1, PPIF, ASB8, CATSPER1, OR8B8, DHODH, ALX1, GUCY1B1, PEAK1, MS4A10, ORMDL3, RAB11A, LRIT2, KCNMB4, CKAP4, GZMA,
MYO1D, SSTR2, POLR1D, KPNA4, PECR, PLA2G4A, GIGYF1, VPS37B, TANGO2, COLGALT1, VPS26C, ASRGL1, NLGN1, PHF10, HSD17B4, NRN1L, DTD2, SPEF1, HYI, CIDEB, USP30, USP33, GNA11, ANAPC16, WASHC3,
MTUS1, MIOS, TEDC2, USP13, HDHD3, ST8SIA6, NTN3, SPINK8, ACD, ESYT1, FIS1, PODXL2, CNOT10, TRAF1, AIG1, CLK4, HOXD3, ATP1A3
